# nuclear pore outer ring

Organism: Caenorhabditis elegans
Source: Gene Ontology annotations
Aspect: cellular component
Evidence codes: IBA biological aspect of ancestor

A subcomplex of the nuclear pore complex (NPC) that forms the outer rings of the core scaffold, a lattice-like structure that gives the NPC its shape and strength. In S. cerevisiae, the two outer rings each contain multiple copies of the following proteins: Nup133p, Nup120p, Nup145Cp, Nup85p, Nup84p, Seh1p, and Sec13p. In vertebrates, the two outer rings each contain multiple copies of the following proteins: Nup133, Nup160, Nup96, Nup75, Nup107, Seh1, Sec13, Nup43, Nup37, and ALADIN. Components are arranged in 8-fold symmetrical 'spokes' around the central transport channel. A single 'spoke', can be isolated and is sometimes referred to as the Nup84 complex (S. cerevisiae) or the Nup107-160 complex (vertebrates).

Genes annotated directly: part of, IBA (6):
- npp-15 (Nuclear pore complex protein 15)
- npp-18 (Nucleoporin SEH1)
- npp-2 (Nuclear pore complex protein Nup85)
- npp-20 (Protein SEC13 homolog)
- npp-23 (WD_REPEATS_REGION domain-containing protein)
- npp-5 (Nuclear pore complex protein 5)

Identifier: GO:0031080
Synonyms: Nup107-120 complex; Nup107-160 complex; Nup84 complex
Parent terms: is a nuclear protein-containing complex; part of nuclear pore
